# BUB1 (BUB1 mitotic checkpoint serine/threonine kinase)

Organism: Homo sapiens
Source: KEA3, ARCHS4.coexp library
Content: genes co-expressed with the kinase across public RNA-seq samples

Co-expressed genes (300):
ABCE1, AHCY, ANAPC1, ANLN, ARHGAP11A, ARHGAP19, ARL6IP1, ASPM, ATAD2, AURKA, AURKB, BIRC5, BLM, BORA, BUB1B, BUB3, CBX2, CBX3, CCNA2, CCNB1, CCNB2, CCNF, CCT2, CCT3, CCT4,
CCT5, CCT6A, CCT7, CCT8, CDC20, CDC25A, CDC25C, CDC45, CDC6, CDC7, CDCA2, CDCA3, CDCA5, CDCA7, CDCA7L, CDCA8, CDK1, CDKN3, CENPA, CENPE, CENPF, CENPI, CENPN, CENPO, CENPU,
CEP55, CHAF1A, CHEK1, CIP2A, CKAP2, CKAP2L, CKAP5, CKS1B, CKS2, CNOT1, CRIPTO, CSE1L, CTPS1, DARS2, DBF4, DDIAS, DDX21, DEK, DEPDC1, DEPDC1B, DESI2, DHFR, DHX15, DHX9, DIAPH3,
DLGAP5, DNA2, DNMT3B, DSCC1, DTL, E2F8, ECT2, EEF1A1, EIF3B, EPRS1, ERCC6L, ESPL1, EXO1, FANCD2, FANCI, FBXO5, FEN1, FOXM1, G2E3, G3BP1, GART, GAS2L3, GINS1, GLO1, GMNN,
GMPS, GPSM2, GTSE1, H2AX, H2AZ1, HASPIN, HEATR1, HELLS, HJURP, HMGA1, HMGB1, HMGB2, HMGB3, HMMR, HNRNPA1, HNRNPA2B1, HNRNPAB, HNRNPC, HNRNPD, HNRNPF, HNRNPU, HSP90AB1, HSPA8, HSPD1, IGF2BP1,
IGF2BP3, ILF2, ILF3, IMPDH2, INCENP, IPO5, IPO7, IQGAP3, JPT2, KDM1A, KIF11, KIF14, KIF18A, KIF20A, KIF20B, KIF22, KIF23, KIF2C, KIF4A, KIFC1, KNSTRN, KPNA2, KPNB1, LARP1, LARS1,
LBR, LDHB, LIN28A, LIN28B, LIN9, LMNB1, LMNB2, LRPPRC, MAD2L1, MASTL, MCM10, MCM3, MCM4, MCM5, MCM6, MCM7, MDC1, MDN1, MELK, MGME1, MIS18A, MKI67, MSH2, MSH6, MTFR2,
MTHFD1, MTHFD2, MYBL2, MZT1, NASP, NCAPD2, NCAPD3, NCAPG, NCAPG2, NCAPH, NDC1, NDC80, NEIL3, NEK2, NEMP1, NOLC1, NONO, NPM1, NSD2, NUCKS1, NUF2, NUP155, NUP205, NUP50, NUSAP1,
OIP5, ORC1, PA2G4, PAICS, PARP1, PARPBP, PBK, PCNA, PHC1, PHF19, PIMREG, PLK1, PLK4, POC1A, POLD1, POLQ, POLR3G, PRC1, PRKDC, PRMT5, PRPF40A, PSIP1, PTGES3, QSER1, RACGAP1,
RAD21, RAD51AP1, RAD54B, RAD54L, RAN, RCC1, RCC2, RFC3, RFC4, RPL4, RRM1, RRM2, RRP1B, RUMY1, RUMY2, RUMY3, RUMY4, SACK1D, SAE1, SASS6, SEPHS1, SERBP1, SET, SF3B3, SGO1,
SGO2, SHCBP1, SINHCAF, SKA3, SLC16A1, SMARCC1, SMC1A, SMC2, SMC4, SPAG5, SPDL1, SRSF1, SSB, SSRP1, STIL, STIP1, SUPT16H, SYNCRIP, TACC3, TARS1, TCP1, TFAM, TICRR, TIMELESS, TMPO,
TOP2A, TPX2, TRIM28, TRIM59, TRIM71, TRIP13, TROAP, TTK, TUBA1B, TUBB, TYMS, UBA2, UBE2C, UBE2T, USP44, VRK1, VRTN, WDHD1, XPO1, XPO5, XRCC5, XRCC6, YBX1, ZWILCH, ZWINT
